microRNA set: ZFYVE28
Species: Homo sapiens
Database: miEAA, NPInter mature

microRNAs (4):
hsa-miR-31-5p hsa-miR-338-3p hsa-miR-501-3p hsa-miR-502-5p
